# GADD45GIP1

Organism: Homo sapiens
Source: Enrichr library huMAP
Set type: proteins that physically interact with the named protein or belong to its complex
Resource: http://proteincomplexes.org/

Genes (39):
MRPL10, MRPL32, MRPL39, MRPL30, MRPL14, MRPL35, MRPL13, MRPL58, MRPL40, MRPS18A, MRPL34, MRPL20, MRPL24, MRPL19, MRPL46, MRPL47, MRPL27, MRPL48, MRPL55, MRPL4, MRPL18, MRPL57, MRPL51, MRPL16, MRPL41,
MRPL28, MRPL33, MRPL17, MRPL21, MRPL3, MRPL12, MRPL9, MRPL22, MRPL2, MRPL43, MRPL11, MRPL37, MRPL50, MRPL38
